Organism: Caenorhabditis elegans
Source: WormEnrichr library Coexpression Predicted GO Molecular Function 2018
Set type: genes predicted for the term from their co-expression with genes already linked to it

Genes (48):
- aap-1 (SH2 domain-containing protein)
- ani-1 (Anillin-like protein 1)
- apc-1 (Anaphase-promoting complex subunit 1)
- apc-17 (Anaphase-promoting complex subunit 1)
- athp-2 (Bromodomain adjacent to zinc finger domain protein 1A)
- atm-1 (Serine/threonine-protein kinase ATM)
- ced-5 (Dedicator of cytokinesis protein 1)
- cpsf-1 (Cleavage/polyadenylation specificity factor A subunit C-terminal domain-containing protein;putative cleavage and polyadenylation specificity factor subunit 1)
- daf-2 (Insulin-like receptor subunit beta;Protein kinase domain-containing protein;receptor protein-tyrosine kinase)
- dcap-2 (m7GpppN-mRNA hydrolase dcap-2)
- dcr-1 (Death-promoting deoxyribonuclease)
- depd-5 (DEP domain-containing protein)
- eri-1 (3'-5' exonuclease eri-1)
- fcd-2 (FANCD2)
- gcn-2 (Eukaryotic translation initiation factor 2-alpha kinase gcn-2)
- him-1 (Structural maintenance of chromosomes protein 1)
- hmp-2 (Armadillo/beta-catenin-like repeat protein;Beta-catenin-like protein hmp-2)
- jmjd-2 (Lysine-specific demethylase 4)
- kin-18 (Serine/threonine-protein kinase SULU)
- lag-1 (Suppressor of hairless protein homolog)
- let-363 (Target of rapamycin homolog)
- lex-1 (Tat-binding homolog 7)
- mes-4 (Histone-lysine N-methyltransferase mes-4)
- met-2 (Histone-lysine N-methyltransferase met-2)
- mtk-1 (Protein kinase domain-containing protein)
- nfi-1 (Nuclear factor I family protein)
- npp-10 (Nuclear pore complex protein Nup98)
- patr-1 (Protein PAT1 homolog 1)
- pig-1 (Maternal embryonic leucine zipper kinase)
- pole-1 (DNA polymerase epsilon catalytic subunit)
- prp-8 (Pre-mRNA-splicing factor 8 homolog)
- rbr-2 (Lysine-specific demethylase rbr-2)
- rgr-1 (Mediator of RNA polymerase II transcription subunit 14)
- rrf-3 (RNA-directed RNA polymerase)
- set-16 (PHD-type domain-containing protein)
- sftb-1 (Splicing factor 3B subunit 1 domain-containing protein)
- sin-3 (Paired amphipathic helix protein sin-3)
- ssl-1 (Helicase ssl-1)
- T16G12.6 (Exportin-T)
- taf-1 (Bromo domain-containing protein;Transcription initiation factor TFIID subunit 1)
- trr-1 (Transcription-associated protein 1)
- ubr-4 (UBR-type domain-containing protein)
- usp-46 (Ubiquitin carboxyl-terminal hydrolase 46)
- vab-1 (Ephrin receptor 1)
- wnk-1 (Serine/threonine-protein kinase WNK)
- ythc-2 (putative ATP-dependent RNA helicase spindle-E)
- zen-4 (Kinesin-like protein)
- zer-1 (Zyg eleven-related protein 1)

Gene set: kinase activity (GO:0016301)
